# hsa-miR-4681

Organism: Homo sapiens
Source: Enrichr library TargetScan microRNA 2017
Set type: predicted targets of a microRNA
Resource: http://www.targetscan.org/

Genes (624):
CLDN16 BLOC1S3 NEURL4 PPARA PRR3 KL TSPYL5 AKAP13 ARK2N RXRA CTBP1 NMT2 ZNF578 NAV1 SDK2 AP3D1 STK35 NFASC SCG3 POLI RNF213 NFIB SLC6A15 VAPB ALPK3
GRIN2A ZNF540 SCUBE2 LGI3 CACUL1 HTR4 TRIM39 PNMA8B POU4F1 HABP4 HDAC1 KCNC1 TSHZ2 ZBTB22 ELAVL3 IGSF22 GRK3 YBX2 NDRG1 GSTA1 CNKSR3 H2BW2 HDLBP ZNF507 FBXL14
PRLR GLIS1 IQSEC1 ISG20L2 PRRG2 WASF3 DHX8 TNPO1 HS3ST3A1 CEP104 CNTN2 MAP2K4 KCTD2 EFNA2 ISLR2 TP63 UBXN10 TMEM79 ZMAT3 POLR2E RPP14 GRIP2 SERF2 NKX2-2 JPH2
BNIP3L RERE KANK2 CXCR1 ABCA2 TRIM68 KCNJ15 ABCC6 SFRP1 GRIA4 KBTBD2 MYO1D KRT6B BSN PTPRN2 LPIN2 CFAP47 ADCYAP1 PGR ACHE TNFAIP2 RANBP2 CNNM3 EPN1 KIF3B
MUC20 C10orf53 STXBP2 MFN1 RAPGEFL1 CUX2 LRRC75A SLC25A14 PANX1 WDR82 ZNF202 DLG2 COL5A2 LIFR SPTBN5 SPPL2B SH3PXD2B PRTG SORCS2 LTAP1 ZFP1 PDXK ZNF346 CCNG2 LITAF
FNBP1 TRIM32 PLXNA4 FAM163A ZCCHC24 NUP50 DHODH RASL10B TOLLIP PRRC2B DOT1L DRP2 BLTP2 ST8SIA1 ALOX12B PHF5A SEC14L5 ZSCAN29 PDXP TBL1X RILPL1 TMEM170B FOXP2 FEM1A SLC16A12
H2BC21 ZNF609 MSR1 ADAMTS15 NSD2 POTEM TMEM64 CHD1 NDRG3 ANKFY1 FBXO28 TFDP1 AP3M2 CDIP1 LRRN4 PLPP2 WDR45B KCNG3 CFAP251 KRT80 ATF7 CDC20B PYCR1 PHLDA2 PWWP3B
LGR6 TMEM185B DTL SLC7A5 DBNDD2 SCN2B MOCS1 TRIQK ETV1 PTMA RNASE6 ATXN7L1 CLASRP ARK2C ITGAM FRS2 ARCN1 ATP1A4 WAC SIRAL2 EXD2 PFKFB3 DHX34 LANCL2 ST7L
JARID2 TXLNG NLGN2 LDLR NR6A1 RAB36 RPUSD4 FBXL20 IRAK3 VMA21 UBR7 HGSNAT PRDM2 NTRK3 ZIK1 ZNF148 VCL DMBX1 PLEKHG2 TK2 WNK3 FMNL3 BAIAP2 SETD7 TMEM120B
ZNF584 THRA HTR1F TADA2B ARHGEF16 ICOSLG TRIML1 CPSF6 ZFP41 C1orf21 PURG PLCXD3 MAX NDEL1 MRAS ARRDC3 CSNK1G1 SHISA9 CSNK1D KATNAL1 CCDC71L LRRC1 ZDHHC14 CYTH2 HDAC4
GNG7 FXN KBTBD12 PTPRM ZNF396 SYNCRIP NAT9 USP45 CLIP2 WASF2 UBE2Z CLCN3 GPT2 SUSD1 RBFOX3 CCNO FKBP9 ENKUR PROM2 GLOD4 STK32C ARHGAP29 ZFP3 ACTR2 GATAD2A
LMNB2 INF2 CLMN PDAP1 FLRT2 ELFN2 BORA SHISAL1 CT62 PMM2 UBXN6 KCTD18 SCNN1A GPSM1 GPAT4 FOXK2 TSR1 SSC5D TGM3 ARX CSNK1E HOXB7 RIMKLA DLGAP1 SLC39A6
LRRC15 MRPL15 CDK18 PLEKHB2 ZNF169 SRGAP2 PITPNM2 PRDM12 HRK KSR2 RHOA RRP1B FSCN1 LRRC8A POU6F1 MAB21L4 FBRS CYP21A2 TMEM240 AAK1 MATR3 HIPK2 PAK4 GDI1 TMEM131
RBMS2 TFDP3 RECK TCIM SLC9A8 C1QTNF6 EVC PTEN NUGGC TIPE1 CNTNAP2 SCN4A NUAK2 FAM53A REV1 ZNF605 LUC7L2 DHCR24 MGA CXCR4 WIPI2 DTX4 UPB1 PURB SLC9A9
COX15 YPEL4 PTPA DHX37 UBE2QL1 ARHGAP26 GABRB3 PTPN21 CCDC127 OVOL1 INO80D KCNA7 COL16A1 RUSC1 TMEM200B SENP6 VAT1L IGFBP5 RGS7BP SCRN1 FZD7 RGPD4 GABBR1 EXOC3L2 PNOC
CREBZF TMEM18 CDKL3 SLC24A1 MAJIN ZNF280B DUOX2 PLXNA1 RPRD2 PPARGC1B TSPAN9 ANKH FN3K DISC1 ORMDL1 CDK5R2 NAA50 CDKN1A JRK KIAA1549 IGF2BP1 KIAA0232 GHR CFAP44 WDR35
RAB11FIP2 ELF4 UGT3A1 DUSP8 RAP2A AAMP NEDD4L TESK1 CPPED1 VAX1 ESRRG ZNF143 TCP10L TEAD1 TRPC4AP BRD4 EPB41L4B SOX4 PRND ATAD2B HPCAL1 LEFTY2 GPKOW ZNF70 UBN2
ZNHIT6 SOX12 GGA2 HIP1 SFMBT2 DCC AP1AR SEC62 TMEM65 MFSD8 KMT5A PSAP SSH1 KHDRBS1 STEEP1 ZXDB UFL1 IRF4 GPR3 MIER1 GRK2 MYT1 CCDC167 OLFM1 ATP8A1
BMS1 ODAPH ARL3 COL4A5 SSH3 CHRNB2 APLN SMAD4 DCLK3 ZSCAN2 XYLT1 MYADM PI15 FBXW11 MBD2 NTRK2 PNMA6A RAB14 IQCE OPRM1 LONRF2 RADIL TMUB2 EPM2AIP1 SEC14L1
SULT2A1 ZNF469 CDK16 RGPD3 PSEN1 POR EHD4 CREB5 ARHGAP27 EPOP TRAF1 ZNF549 DLG5 SUSD6 OSGIN2 ZDHHC4 HID1 CD80 ZFAND5 SH2B3 CCDC174 IBA57 CORO7 ADRA1A NELL1
ITM2B DNAL4 SPATS2L ELOVL5 RIBC2 GCSAM PSME3 PCLO RPS6KA5 TGM2 CREBBP DNAJC27 OPRK1 RAB1A CCAR2 GPA33 SRD5A2 GLYCTK RAB4B SETD3 GAS2L1 CMTM4 VRTN LSM5 CDHR5
DUSP28 NRARP ZBED4 APOBEC2 EMP2 HEATR1 AMOTL1 DDX54 DGKD ANKRD36B NCBP3 SLC23A1 PMPCA CLYBL PCDH1 FTCD DUSP16 NUCKS1 BCAP29 RGL1 ZBTB39 SS18L1 RCOR1 ZNF524 SUV39H2
CSF1 CD47 ZNF33B LINC02693 DNAJC11 DPP6 NTSR1 KRI1 SLFN11 KCNN3 TP53RK ZNF626 IKZF1 ZSCAN23 DDX51 ZNF473 TMEM209 KLF14 TRAPPC14 TNRC6C AKT2 CYP26B1 MECP2 UBE3B TAOK2
PDGFD KAZN RNASEK RPL11 KCNC4 TLE5 SAP130 C1QTNF8 CHRNA4 GCNT1 CPT1A DRD5 IGF2BP2 NPTX2 FBXW8 KCNJ2 SLC16A6 ESR1 TRAF6 INPP4A SIKE1 DTD2 MAFG CLDN15 HEG1
FOXK1 STRIP2 MAP4K4 MID1 NSFL1C UBTF SNRPB SHISA7 GIT2 PROSER2 SHMT1 SNX5 NHERF1 PELI2 ATP8B2 LRPAP1 SMCR8 EHD2 AMMECR1 SNPH SERPINH1 AHSG ZFP90 MX2
